# TK10

Organism: Homo sapiens
Source: Harmonizome dataset Sanger Dependency Map Cancer Cell Line Proteomics
Set type: cell line
Association: gene-cell line associations by differential expression of genes across cell lines
Measurement: protein expression by mass spectrometry

cell line derived from Kidney Carcinoma Tumour (Cell Model Passports, SIDM00113)

Higher abundance (99):
ITPA, DUSP23, NMRK2, LOC646034, CAMSAP1, STAT1, MAP7D1, PDXK, LASP1, DHX36, IFI44L, ARAP1, ZNF281, KPNA2, CCNH, LRRC40, SHMT1, TRAPPC3, PTRH1, GCC1, IL18R1, TRMT1, C20orf204, EIF4ENIF1, GLE1,
RASAL2, EREG, TBC1D2, NUDT5, AK4, STXBP5, GRN, MSK32, SNIP1, TNC, FN3KRP, AURKAIP1, RAB4A, PGM1, PCBD1, NAA30, NAA35, LAMC3, HGS, TRIM47, HSP90AA1, PIP4K2A, PRPSAP1, TRIM65, PABPC4,
ACTA2, OFD1, WDR55, KPNA7, DHX33, TJP2, TUBB4B, TUB, GMNN, GLS2, PTBP3, PRDX1, PNPO, CHMP1A, EIF6, EMID1, ALAS1, XRCC4, ERCC6L, LRCH3, GLS, PAM, AKR1B1, CSPG4, EPS8L2,
CAMKV, CAP1, USP36, GHDC, PROSER2, AFAP1L2, CAVIN2, AK6, PSMD5, MYO7A, ALDH3B1, BRINP2, MACF1, TTC4, CACNA2D1, FADD, COMMD4, TTTY16, RPP30, PGM5, FOXK1, APOL4, PFKP, GALK1

Lower abundance (99):
MCDR3 ITPK1 FGFRL1 RNF7 DAAM1 MT-ATP8 CENPE ZW10 ARFGEF3 ABCC5 TIMM44 ZNF385A CCDC97 DCUN1D1 CLCN6 ATAD3A DTNA ATAT1 TTYH2 GALNT1 CCDC9 EPN3 EIF1AD NDUFB3 SEL1L
TRMT61B SEC24B HNRNPUL2 BLOC1S5 MAP2K7 CNOT11 PCYOX1L LENG1 TRPT1 LY75 LMAN2L DCUN1D5 ASPA MPHOSPH8 TMEM106B PRKAR2A OXLD1 CFAP70 HYOU1 NDUFS4 PARN MED15 RGS19 HEG1 KRT79
PLGRKT AKAP8 PRKACA NDUFAB1 ASCC1 PRDX2 ARHGAP12 CCDC90B NFIB TAX1BP1 CLTB PPP1R21 GNPTAB ECSIT LOC105376613 DLAT VRK3 SYNPO DSCC1 APLP2 CHMP4C MAGI3 LOC442389 ATAD3B TMX4
PTPRC PIBF1 HMGN2 TAMM41 IKZF3 PRRC1 THUMPD3 GXYLT1 LOC100131795 TINAGL1 C5orf22 DCTN6 SDHB FANCI BCLAF1 EDN3 BCAT1 NKAP STK38L ADGRG6 HNRNPR LYRM7 OPA3 GABARAPL2

Link: https://cellmodelpassports.sanger.ac.uk/passports/SIDM00113
